# Abnormal Diaphragm Morphology MP:0002279

Organism: Mus musculus
Source: Enrichr library MGI Mammalian Phenotype Level 4 2024
Set type: genes associated with a phenotype
Resource: http://www.informatics.jax.org/

Genes (39):
- Ank1 (ankyrin 1, erythroid)
- Ano5 (anoctamin 5)
- Atp2a1 (ATPase, Ca++ transporting, cardiac muscle, fast twitch 1)
- Cacna1s (calcium channel, voltage-dependent, L type, alpha 1S subunit)
- Capn3 (calpain 3)
- Chrng (cholinergic receptor, nicotinic, gamma polypeptide)
- Clip3 (CAP-GLY domain containing linker protein 3)
- Col13a1 (collagen, type XIII, alpha 1)
- Col6a1 (collagen, type VI, alpha 1)
- Des (desmin)
- Dmd (dystrophin, muscular dystrophy)
- Dock1 (dedicator of cytokinesis 1)
- Ednrb (endothelin receptor type B)
- Fbn1 (fibrillin 1)
- Flnc (filamin C, gamma)
- Hadha (hydroxyacyl-CoA dehydrogenase trifunctional multienzyme complex subunit alpha)
- Hlx (H2.0-like homeobox)
- Ighmbp2 (immunoglobulin mu DNA binding protein 2)
- Itga7 (integrin alpha 7)
- Klhl41 (kelch-like 41)
- Large1 (LARGE xylosyl- and glucuronyltransferase 1)
- Lmna (lamin A)
- Lox (lysyl oxidase)
- Met (met proto-oncogene, receptor tyrosine kinase)
- MORC2
- Mycbp2 (MYC binding protein 2, E3 ubiquitin protein ligase)
- Myt1 (myelin transcription factor 1)
- Pls3 (plastin 3 (T-isoform))
- Robo4 (roundabout guidance receptor 4)
- Ryr1 (ryanodine receptor 1, skeletal muscle)
- Sgcg (sarcoglycan, gamma (dystrophin-associated glycoprotein))
- Slit3 (slit guidance ligand 3)
- Sox7 (SRY (sex determining region Y)-box 7)
- Ssr2 (signal sequence receptor, beta)
- Stac3 (SH3 and cysteine rich domain 3)
- Tgfb1 (transforming growth factor, beta 1)
- Ttn (titin)
- Zfpm2 (zinc finger protein, multitype 2)
- Zmynd11 (zinc finger, MYND domain containing 11)
